Organism: Homo sapiens
Source: miEAA, miRTarBase mature

microRNAs (85):
hsa-miR-4520-3p, hsa-miR-7-5p, hsa-miR-143-3p, hsa-miR-6763-5p, hsa-miR-548m, hsa-miR-3175, hsa-miR-548t-5p, hsa-miR-4698, hsa-miR-130b-3p, hsa-miR-6077, hsa-miR-130a-3p, hsa-miR-548aj-5p, hsa-miR-548az-5p, hsa-miR-6751-5p, hsa-miR-491-5p, hsa-miR-1243, hsa-miR-1275, hsa-miR-152-3p, hsa-miR-7109-5p, hsa-miR-4295, hsa-miR-889-5p, hsa-miR-4770, hsa-miR-301a-3p, hsa-miR-939-5p, hsa-miR-3666,
hsa-miR-19a-3p, hsa-miR-571, hsa-miR-200c-3p, hsa-miR-548aw, hsa-miR-4708-5p, hsa-miR-376c-3p, hsa-miR-1293, hsa-miR-7110-5p, hsa-miR-6803-5p, hsa-miR-654-5p, hsa-miR-604, hsa-miR-548g-5p, hsa-miR-301b-3p, hsa-miR-454-3p, hsa-miR-148b-3p, hsa-miR-6769a-5p, hsa-miR-6088, hsa-miR-223-3p, hsa-miR-6842-5p, hsa-miR-4638-3p, hsa-miR-3143, hsa-miR-3654, hsa-miR-4665-5p, hsa-miR-548f-5p, hsa-miR-6762-3p,
hsa-miR-6835-5p, hsa-miR-548n, hsa-miR-21-5p, hsa-miR-33a-5p, hsa-miR-6752-5p, hsa-miR-495-5p, hsa-miR-3150a-3p, hsa-miR-4483, hsa-miR-608, hsa-miR-4651, hsa-miR-92a-2-5p, hsa-miR-4803, hsa-miR-548ag, hsa-miR-1343-5p, hsa-miR-6769b-5p, hsa-miR-3613-3p, hsa-miR-19b-3p, hsa-miR-548ai, hsa-miR-409-3p, hsa-miR-6825-5p, hsa-miR-302c-5p, hsa-miR-33b-5p, hsa-miR-647, hsa-miR-541-3p, hsa-miR-548x-5p,
hsa-miR-148a-3p, hsa-miR-429, hsa-miR-570-5p, hsa-miR-5197-5p, hsa-miR-200b-3p, hsa-miR-432-3p, hsa-miR-4259, hsa-miR-548ba, hsa-miR-1468-3p, hsa-miR-552-5p

microRNA set: SECISBP2L
